primary ciliary dyskinesia 46
Danio rerio, Alliance of Genome Resources disease annotations

A primary ciliary dyskinesia characterized by recurrent sinus and respiratory infections, with reduced pulmonary function and uncoordinated beating of respiratory cilia that has material basis in homozygous mutation in the STK36 gene on chromosome 2q35. Situs abnormalities have not been reported.

Identifier: DOID:0070758
Synonyms: CILD46; STK36-related condition
Parent terms: is a autosomal recessive disease; is a primary ciliary dyskinesia
Evidence codes: IEA electronic annotation

Associated genes (1):
- stk36 (serine/threonine kinase 36 (fused homolog, Drosophila)): implicated via orthology, IEA based on STK36 (Hsa)
